Organism: Homo sapiens
Source: ChEA3, ARCHS4 co-expression library
Content: the 300 genes whose expression follows the factor's most closely across public RNA-seq samples

Co-expressed genes (300):
CYCSP26, VN2R19P, NDUFB10P1, OR9A2, NSRP1P1, PDLIM1P2, PLCD4, PRAMEF34P, BOD1P1, ANKK1, TPTE2P6, IGHVIII-67-2, FRS3, YTHDF1P1, GUSBP2, EIF3KP3, DYNLT3P2, FHIP2B, MAMDC2, PTCHD4, GRAMD4P4, GUSBP1, FABP12, PHF21B, RIN1,
TMEM202, RPL12P35, TXNDC8, ASNSP6, TMCO4, EML1, NUS1P4, IL11RA, E2F6P1, RAB11FIP1P1, RIOK3P1, TMEM266, CCDC57, PMS2CL, EFCAB3, SLC47A2, DEFB124, PRPSAP1, LRCH3, SLC25A45, OR8B3, AMT, ADM2, PFN1P4, OR10N1P,
BMP8B, ACTG1P9, SPATA33, FDX2, GTF2IRD2, CATSPERG, SLC35E2A, HCAR1, TCF23, ZNF672, NBPF14, DENND6B, GFOD2, LACTBL1, ING2, RILPL1, IPO7, TMEM105, BCAS4, OR6C7P, SPIRE2, LRRC74B, INSL6, PTGR2, PSMG4,
FAM227A, ABHD1, TRAPPC5, GAREM2, HSD11B1L, ZNF793, TSLIG3C, SNX15, ZNF774, ZNF713, MAGIX, FAAP20, HSPD1, SSTR2, PDCD6IPP2, MAGED4B, NCMAP, MRPS17P1, MARCHF9, ZBTB8B, MOK, ZEB1, SCRT2, ASB18, WDR73,
SPDYE5, ZNF471, SLC2A11, GRAMD4P2, LINC02210, PDZD7, TRIM73, ZNF382, EPPIN, IFT22, SPRYD4, SLC60A2, ZNF674, CDK10, ZNF716, RAD23B, IZUMO2, MLPH, TM9SF3, ZNF821, ZNF487, ARHGEF4, NMNAT1, ZNF70, CSPG4P12,
ZDHHC24, PCDHB1, CCDC200, SERBP1, HNRNPA1P40, LETM2, C1QTNF6, P3H1, CABP4, TMEM134, CATIP, AKR1B15, MOGAT3, OLA1P3, ELMOD3, PUS1, STOML1, ADGRD2, CCDC40, RNFT2, SPDYE3, LRRC36, AP4M1, PKD1L2, SP1,
GTF2IRD2P1, DRAXIN, MRPS31P4, MSH5, TVP23A, PLXNA3, SLC27A1, FAM131A, TUBGCP5, KIRREL3, TAF1C, PGAM4P2, BSCL2, CA5A, ARSG, NUGGC, IRX1P1, CDH4, TUBA1A, KCTD19, SPATA21, ANKS3, CCDC159, SLC71A3P, IQGAP1,
TRAPPC12, CYP4F29P, ZNF385C, EP400P1, ZBTB8A, PLA2G15, KCP, SWSAP1, ZNF785, TCF25, VWA7, IZUMO1, ZNF500, AMD1P4, EIF4B, RAET1L, AHCY, MTCYBP10, FAM221A, CFAP74, GDPD1, MAGED4, NPM1, SH3D19, ZSCAN18,
ZFP14, CACNB3, TRIM46, CEP89, ADGRG1, NICN1, C1QL1P1, SPATA6L, SMG1P7, AGAP9, RPS6KL1, FOXL2NB, RBM22P1, DECR2, METTL21A, FAM106A, PIGP, HTR3B, P4HTM, PCDHGA6, PICALM, PCDHA9, SH2D6, HSPB9, DOC2A,
IPO5P1, ZNF665, ICA1L, CARD14, PRELID3BP2, GTF2IRD2B, PTGES3L, TLL2, FGF22, SDCCAG8, SPRED3, KLHL35, CFAP221, ZNF26, FAAP24, HERC2P4, IFT38, P2RX5-TAX1BP3, CEACAM19, NDUFA9P1, DZANK1, MAGEB1, TRIM41, MORN3, DIS3L2,
DCDC1, ABHD14A, POLR2J3, NPFFR1, RIC3, CEP126, CROCCP3, CD2AP, NAA50, ANKRD36, RAD51D, LRRC49, LINC00674, LRRC27, RBM22P2, SULT1C5P, ZNF835, ARMC9, DSG2, LRRC59, PAAF1, ST6GALNAC2P1, SEPTIN10, ZNF556, MED17,
SEPTIN1, RGL3, TLCD3B, TRIP10, KIR3DX1, ZPBP2, PDE4C, MFN2, PRELID3A, REEP2, FAM228B, CCDC142, ORAI2, CANX, ZC2HC1B, AP4S1, SSBP2, NR1I3, NFE2L1, PLA2G12AP2, DNASE1, HINFP, ZNF444, ZNF233, TCTN1

Transcription factor: ZNF497 (zinc finger protein 497)
